Disease: Reflex, Anal, Decreased
Species: Homo sapiens
Database: DisGeNET, curated associations
UMLS: C0751471
Class: Finding

Associated genes (5):
- ABAT (4-aminobutyrate aminotransferase): score 0.30; CTD; 1 papers
- CHRNB2 (cholinergic receptor nicotinic beta 2 subunit): score 0.30; CTD; 1 papers
- PMP22 (peripheral myelin protein 22): score 0.30; CTD; 1 papers
- ATXN7 (ataxin 7): score 0.30; CTD; 1 papers
- TTPA (alpha tocopherol transfer protein): score 0.30; CTD; 1 papers
